Organism: Homo sapiens
Source: Harmonizome dataset DisGeNET Gene-Disease Associations
Set type: disease
Association: gene-disease associations curated from genetic association studies
Measurement: genetic association by data aggregation from genome-wide association and other genetic association studies

Genes (23):
- BDNF (brain derived neurotrophic factor)
- TRRAP (transformation/transcription domain associated protein)
- VEGFA (vascular endothelial growth factor A)
- MT-CO3 (mitochondrially encoded cytochrome c oxidase III)
- MT-ND1 (mitochondrially encoded NADH dehydrogenase 1)
- MT-ND4 (mitochondrially encoded NADH dehydrogenase 4)
- DAAM2 (dishevelled associated activator of morphogenesis 2)
- SERPINE1 (serpin family E member 1)
- PRL (prolactin)
- MT-CO1 (mitochondrially encoded cytochrome c oxidase I)
- HMBS (hydroxymethylbilane synthase)
- DRD4 (dopamine receptor D4)
- CRP (C-reactive protein)
- HSPA8 (heat shock protein family A (Hsp70) member 8)
- MT-ND5 (mitochondrially encoded NADH dehydrogenase 5)
- NAGS (N-acetylglutamate synthase)
- HSPA4 (heat shock protein family A (Hsp70) member 4)
- ATP13A2 (ATPase cation transporting 13A2)
- ZBP1 (Z-DNA binding protein 1)
- MT-ND6 (mitochondrially encoded NADH dehydrogenase 6)
- UROD (uroporphyrinogen decarboxylase)
- OPN1SW (opsin 1, short wave sensitive)
- MT-CO2 (mitochondrially encoded cytochrome c oxidase II)

Gene set: Psychotic Episodes
Link: https://www.disgenet.org/browser/0/1/0/C0338614
